# regulation of establishment of cell polarity

Organism: Macaca mulatta
Source: Gene Ontology annotations
Aspect: biological process
Evidence codes: IBA biological aspect of ancestor; IEA electronic annotation

Any process that modulates the frequency, rate or extent of establishment of cell polarity.

Genes annotated directly (2):
- PLEKHG3 (pleckstrin homology and RhoGEF domain containing G3): involved in, IEA; IBA
- KRIT1 (KRIT1 ankyrin repeat containing): involved in, IBA; IEA

Genes annotated directly: involved in, IEA (9):
- RAP1B (RAP1B, member of RAS oncogene family)
- KIF20B (kinesin family member 20B)
- CYRIB (CYFIP related Rac1 interactor B)
- CDH5 (cadherin 5)
- ARFGEF1 (ADP ribosylation factor guanine nucleotide exchange factor 1)
- ROCK1 (Rho associated coiled-coil containing protein kinase 1)
- ROCK2 (Rho associated coiled-coil containing protein kinase 2)
- SHTN1 (shootin 1)
- KANK1 (KN motif and ankyrin repeat domains 1)

Further genes annotated to more specific terms (4):
ANKFN1, GSN, ABL1, DOCK8

Identifier: GO:2000114
Synonyms: regulation of cell polarization
Parent terms: is a regulation of establishment or maintenance of cell polarity
Regulates: regulates establishment of cell polarity
Child terms with annotated genes: regulation of establishment of bipolar cell polarity (1); regulation of establishment of T cell polarity (3)
